microRNA set: Mkl1
Species: Mus musculus
Database: miEAA, miRTarBase mature

microRNAs (1):
mmu-miR-1a-3p
